Organism: Mus musculus
Source: PathWhiz, Enrichment Map gene sets
Note: members projected from human orthologs

Genes (27):
Sult1a1, Dnajb11, Abcc4, Cyp2a5, Ugt2b36, Pdia4, Ugt1a1, Hyou1, Abcc1, Pdia6, Cyp2e1, Ugt1a9, Abcb1a, Hspa5, Cyp2d22, Sult1e1, Ppib, Gstt1, Abcc5, Sult2a1, Ugt1a6a, Cyp1a2, Pdia2, Abcg2, Sdf2l1,
Erp29, Cyp3a16

Pathway: Acetaminophen Metabolism Pathway
Identifier: PW000616
